GO term: phosphoglycerate mutase activity
Species: Canis lupus familiaris
Database: Gene Ontology annotations
Description: Catalysis of the reaction: (2R)-2-phosphoglycerate = (2R)-3-phosphoglycerate.
Identifier: GO:0004619
Synonyms: PGM
Parent terms: is a intramolecular phosphotransferase activity
Aspect: molecular function
Evidence codes: IBA biological aspect of ancestor; IEA electronic annotation

Genes annotated directly (3):
- BPGM (bisphosphoglycerate mutase): enables, IEA
- PGAM1 (phosphoglycerate mutase 1): enables, IEA; IBA
- PGAM2 (phosphoglycerate mutase 2): enables, IEA; IBA
